microRNA set: signal transduction by p53 class mediator
Species: Homo sapiens
Database: miEAA, miRPathDB GO Biological process mature

microRNAs (54):
hsa-miR-328-5p, hsa-miR-363-3p, hsa-miR-184, hsa-miR-125a-5p, hsa-miR-20b-5p, hsa-miR-6887-5p, hsa-miR-141-3p, hsa-miR-21-5p, hsa-miR-19b-3p, hsa-miR-223-3p, hsa-miR-16-1-3p, hsa-miR-574-3p, hsa-miR-19a-3p, hsa-miR-548at-5p, hsa-let-7b-5p, hsa-miR-6795-5p, hsa-miR-31-5p, hsa-miR-27a-3p, hsa-miR-181a-5p, hsa-miR-199a-5p, hsa-miR-138-5p, hsa-miR-98-5p, hsa-miR-451a, hsa-miR-615-3p, hsa-miR-193b-3p,
hsa-miR-24-3p, hsa-miR-133a-3p, hsa-miR-26a-5p, hsa-miR-4804-3p, hsa-miR-708-5p, hsa-miR-4472, hsa-miR-200b-3p, hsa-miR-153-3p, hsa-miR-20a-5p, hsa-miR-126-3p, hsa-miR-148a-3p, hsa-miR-130b-3p, hsa-miR-96-5p, hsa-miR-4720-3p, hsa-miR-429, hsa-miR-4447, hsa-miR-182-5p, hsa-miR-155-3p, hsa-miR-125b-5p, hsa-miR-449a, hsa-miR-22-3p, hsa-miR-128-3p, hsa-miR-34a-5p, hsa-miR-6885-5p, hsa-miR-196b-5p,
hsa-miR-25-3p, hsa-miR-17-5p, hsa-miR-200c-3p, hsa-miR-92a-3p
